Organism: Homo sapiens
Source: miEAA, GO Annotations indirect mature

microRNAs (9):
hsa-miR-3190-3p hsa-miR-147a hsa-miR-3065-3p hsa-miR-6833-5p hsa-miR-23a-3p hsa-miR-6787-3p hsa-miR-383-3p hsa-miR-644a hsa-miR-3911

microRNA set: immunoglobulin binding (GO:0019865)
